Set: PMC4534116-13058 2015 616 MOESM7 ESM.xlsx-C MCF7 Tumor - MDA231 tumor-UP In MDA231 Tumor Only
Species: Homo sapiens
Database: Enrichr library Rummagene signatures
Study: PMC4534116
Set type: gene sets mined from supplementary tables of open-access papers
Resource: https://rummagene.com/

Labelled up (1030):
CBR3, LPXN, SSX5, OLFML3, FAM167B, PTK7, LRRIQ3, UGT2B11, ZNF804A, H2AC8, TNFSF12, TMEM229B, MRPL34, ZNF90, MYO7B, DALRD3, ENG, SPATC1L, TRANK1, AARD, SLCO1B1, PLA2G4C, PKIA, AMY2A, MT1X,
ANK3, TMEM154, TMEM163, MYO1F, RPL31, MYCT1, ZGLP1, WFDC10A, LRRN1, LTBP1, PRSS3P2, ZMYM3, SRPX2, SLC40A1, ZSWIM3, USP53, SUOX, FOXR2, GLI3, FLRT3, RPL34, ZFP90, RAP2B, ZNF486, PLEK2,
CATSPERZ, SLC2A14, ASB9, ADTRP, MEI1, CFAP20DC, PHGDH, JAK3, SHOX2, SENP7, RASA1, UHRF2, GSDMD, BBS4, PRRT2, STAT2, ZNF490, AOX1, LZTS3, DNAJC28, H2BC13, H1-2, GSTO1, PRSS2, NCF2,
TMEM102, ANGPT1, RHOJ, POPDC3, LMO2, MPPE1, PELI2, GPR37, BARX2, ARHGAP27, CEACAM7, NUDT4, FIG4, LAMA4, UGT2B7, PRR5L, RAB33A, DBNDD1, G0S2, PPP4R3C, CALHM5, SYT1, EMB, PARP8, TRHDE,
TMLHE, TEF, ABCC5, WDR83OS, RPS21, VIM, MSR1, ZNF732, SNX29P2, CLHC1, IFITM1, ACSS3, B3GNT7, THEMIS2, TMC7, JUND, AGMO, PFN2, DBN1, WDFY2, GPR137B, RFX8, MAPK8IP3, SH3BGRL2, GPR87,
PHETA1, LDAF1, KDM3A, NALF1, IFFO1, LYPD3, BRSK1, PLEKHO2, PODXL, BST2, MAGEH1, AMY1C, TERT, TMCC3, OR2B6, HMGN5, PCDHB2, ALPK1, SLCO1B3, DNAAF4, MPP4, H2BC11, PDGFD, TUBG2, KHDRBS3,
SLC2A3, NOD2, IFI27L1, CKLF, LRP2BP, MMP9, FRMD3, MAST1, STEAP3, SCUBE3, MOCS1, GTF2H2C, CMTM3, DHRS1, WDR54, PEX5L, BEND5, DLG4, CUL9, RTBDN, TREM1, ETFBKMT, ICA1, AKR1C2, NR2F6,
TWF2, TUBA3D, NT5E, TMCO6, SMIM30, PELI1, MAGEB1, OSTN, VWDE, KLHL7, CAMLG, MAST4, POC1B, KLF9, ADAM8, NAPB, TUBA3C, GPR158, VEGFC, TPBG, WFDC3, SUPT7L, SAMSN1, OGT, RORA,
OSBP2, PSG7, MKRN3, RPS12, APOE, AKTIP, LBH, TRAPPC9, PLAG1, GSDMC, ITGB3, TNFSF15, ICAM2, IFI44L, PIERCE2, SSX1, CD53, SMAD1, TNFSF12-TNFSF13, TRPM4, CD70, BATF2, ASB3, MYH15, CACNA2D4,
VPS29, PARD6A, ZNF735, ESR2, DNAJC18, RPL39L, SMPDL3A, PKIB, INTS6L, PLCB1, NLRP12, PLEKHG5, ULK1, TMEM256, PCDHGC5, IL27RA, MVB12A, VMP1, HOXC6, PIK3CG, PCMTD2, ABHD8, GPR160, GYPC, SSX9P,
ZCCHC12, HMGA1, VEPH1, STK38L, CLDN14, LRP1, MMP10, ADAMTSL1, RGMB, PRPH, PSG1, PROCR, DNASE2, MXD1, PCDHB7, UQCC6, TLR9, STN1, SATB1, ASGR1, TMEM71, DDO, PRORP, TENM3, CNTN1,
KBTBD3, NME5, RABAC1, ZNF506, CASP5, CRYZ, PCDHGA10, MAGEB4, PRSS12, NARF, KISS1, POLR3G, SSX4B, SLAMF8, TLR2, PMAIP1, MAGEC2, TNC, IL7, CPVL, IGIP, APBB3, CASP4, OSR1, PRRT1,
MAPT, APBB1, SPSB3, PPM1K, OAS1, PPP2R2C, UGT2B28, SULT1B1, EHD3, SUDS3, CCDC198, JAZF1, AKR1C3, FAP, OAS2, TRIM9, JAKMIP1, APLN, NTSR1, H3C15, FKBP1B, VASH1, CASP1, PRDM1, PTPRU,
PFKFB4, MAP3K12, SH2B3, P4HA3, SCG5, MREG, HCLS1, OBP2A, PTGFR, PCSK5, TNFRSF10B, UGT2B10, ENPP4, SLC18B1, ZNF718, POLR2M, TMEM216, DUSP6, KCNN2, KLHL42, PLD5, SALL2, TNS1, GALNT14, TMEM116,
RNFT2, CUBN, SLC35A1, UNC5CL, ALKBH7, AGAP2, IFI44, ARAP3, BCL2A1, BCAS3, SIGLEC6, SERPINF1, CEACAM1, TGFBR2, EPB41L4A, JUP, NGFR, CCDC15, CAPG, CDH5, GGT7, YJU2B, POLR2K, CHMP1B, MVK,
PCDHB10, CCDC39, OSTF1, PRICKLE4, KLHL3, ZNF438, IFITM2, CASP9, NHLRC3, RRAGB, FILIP1L, WASHC3, SLC38A9, METTL25, MUC15, TCEAL8, ANK2, NREP, PGLS, LCTL, PUS10, KIF7, WNT2B, TSPAN13, PSG6,
PTPRZ1, GLRX, DNAAF3, KLF8, S1PR5, ZNF595, EML6, ARHGAP9, SLCO4A1, QPCT, CNTNAP1, RPS7, ITGA10, GMFG, F8, ELAPOR2, SIX2, DOCK6, FGF5, DMAC1, TGIF2LY, COL6A2, SHC3, GALC, ZNF708,
PLAC1, FAM209B, FGF11, KCNMB4, TNFRSF25, LY96, SLC20A1, TUBA1A, CLK1, FUT8, TGIF2LX, SIGIRR, LYL1, SNX29, MMP3, ZNF670, MAML3, LYZ, PSG9, POU3F2, FRMD4B, PEAR1, DLG3, ROBO1, PTPRR,
TRPS1, ACP7, INSC, PCDHB9, FAM229B, CXCL2, DDIT4L, PLTP, ARMCX2, PRR16, HSD3B7, BIVM, CFAP45, DNTTIP1, CCND2, LAPTM5, PHF21A, PRSS3, ANKRD44, MAP3K7CL, CBX7, CHSY3, VSNL1, FAM78A, TSPOAP1,
MDP1, SAMD5, LDOC1, TK2, ICAM5, FAM161A, ATP8B2, LCA5, ENPP1, GCOM1, BRWD1, CHRDL1, SLC22A3, SLC38A2, ST3GAL6, NME3, SLAIN1, TSPYL4, SERPINE2, CXXC4, SEC16B, MOB4, ZNF726, STEAP2, CORO7,
UGT2B17, TCEAL1, NTHL1, KLHL26, PPT2, FAM180A, ATOSB, LRATD2, SLFN5, ICAM4, SMG6, SDCCAG8, HOOK2, ST6GALNAC5, PRDM8, HSPA1B, RTN4RL2, IL17RE, CMTM1, MMP14, USP44, CPT1C, DYNC2LI1, CRISPLD1, LPAR3,
SLITRK1, RGS17, MEX3B, HSPA1A, CCDC126, PDE2A, DUSP1, PLCXD3, FEZF1, SLC4A8, LSP1, MOB3B, ADAMTS6, P3H3, RNF128, CXCL1, ZHX2, DNAJB1, CAPN3, PPP1R3B, ERBB3, GPR132, ESAM, FRAT1, PRADC1,
TMEM205, CH25H, EEF1E1, LY6G5C, SOX12, MTMR11, RPS15A, EGR4, LRRK2, UGT2B15, TRIM7, SEZ6L2, ROBO4, CARF, PRKAR2B, ATP6V1G2, CD68, ZNF679, STING1, CYP2R1, SHANK1, PTN, PGPEP1, CCDC80, B3GNT3,
MAP2K6, FCHO1, VWA5A, SLC25A36, PINLYP, SP140, LDHD, NRTN, ARHGEF6, KIRREL3, CELSR1, HMOX1, ARMCX6, ULBP1, CEACAM6, TEK, PAPPA, MAGEB2, MRGPRX3, FSCN1, IP6K2, SAMD12, MLLT11, HSD17B3, TRIB1,
ADAMTS1, IFIT1B, RAB2B, COQ5, AFF3, PLCXD2, GTPBP3, FERMT3, FNDC4, OBP2B, ISCU, KCNN4, COXFA4, SGCZ, BACH1, DAP, FZD4, AKR1C1, CACNB3, LZTS2, PDLIM3, ST8SIA4, KLHL28, PLXDC2, ZNF716,
CHRNB1, SLC29A1, TMEM108, SPSB1, EGFL8, GPR162, SPEG, RNF181, GPR75-ASB3, LURAP1, KRT79, GTF2H2C_2, CORO2B, SHFL, DPYSL3, DGKG, STC1, TFPI2, FAM229A, AARSD1, TRIL, PSENEN, GPX1, RAP1GAP2, IFIT1,
ABRACL, FERMT1, PMEL, SSX3, CACNB1, CNPY4, OSCAR, SYCP2L, AKR1C4, CALHM6, SLC14A1, CTXN1, IGDCC4, REEP2, IFI27L2, CFAP58, CAVIN3, DCLK1, ZNF32, H2BC5, CLMP, FCGRT, DCAF8L1, PLS3, RASEF,
DOCK4, CCR10, PCDHB6, CRYL1, DBNDD2, NOXRED1, AMY1B, TBC1D7, SWI5, AMDHD1, INO80B, ZNF512, CCDC17, PHC1, PLAU, KIF3C, LAGE3, CXCL3, TAGLN3, ERRFI1, TMEM182, MMP2, KCNS3, TIE1, CHEK2,
TIPE3, BPGM, KCNK1, SCN9A, COA5, PSG8, HEXIM1, GUCA1B, APH1B, HAO1, PSG4, ARMCX3, TUT7, PSG3, ZNF136, IRF9, RHEBL1, PCDHB13, HSD11B1, RARB, FAM209A, ZNF728, ZNF117, SSX6P, CPED1,
RAPGEF5, TSGA10IP, PTGES3L-AARSD1, RPL29, CCN2, ECSCR, SVIP, BCL11A, TGFBI, UGT2B4, FAM162A, HECA, SNCAIP, PCDH18, PCDHGA1, RNF182, CCR1, XIRP2, H3C13, ABI3, ANTXR2, CEACAM5, PRRX1, PXDN, RAB38,
SF3B6, HECW2, CFL2, LMBR1L, B4GALT6, TMEM74, PDGFB, POU2F2, MEX3A, TSPAN12, TMEM178A, MC1R, ADRA1B, TCF4, CLSTN3, FKBP8, SRGN, TMEM134, PSD4, RIGI, SLC44A5, ANKRA2, LYG1, AMIGO2, STK32A,
DDAH2, ARMCX1, CD33, LHPP, CRADD, EDNRA, SERPINI1, RHBDL1, NR1D2, JUNB, SSX7, BCHE, ZNF722, SPINK1, GAB4, UBALD2, MARCHF2, SMIM14, KIAA0040, PGAM2, CSF3, ULBP3, RNF44, RPS29, MRGPRX2,
HOMER3, MGLL, ATOSA, TMEM171, VPS9D1, H2AC4, POLE4, HVCN1, ZNF521, SSX2B, PLEKHH3, XDH, GPR85, DCAF8L2, TNFSF9, AZIN2, WDR72, MSI2, SPNS2, UBA52, TNFRSF10D, TCEAL9, MANSC1, TAFA2, WIPI1,
RAB3D, IFI27, KBTBD8, GPR137C, CCDC62, TNFRSF10A, ALDOC, AOC3, ZNF219, AIM2, GTF2H2, TMEM144, DOCK10, CAMKK1, MCRIP1, PTPRB, SSX2, SP140L, KYNU, ZNF467, SELENOW, STARD3NL, CCDC69, MAP1S, APOA1,
IL31RA, MMP1, TENM1, PCDHB5, MT2A, NOL4L, NES, MYO5C, CLEC2D, ULBP2, GCKR, EPB41L3, TMEM53, ETHE1, TFB1M, SASH1, TMEM86A, PTPN22, CLDN7, GLT8D2, PLSCR3, TRPV3, COA3, HACL2, NHLRC4,
NEK3, PLCB4, RHPN1, SDC1, MATCAP1, PAIP2, MYOZ2, SWT1, OVGP1, HOXD1, NCKAP1L, BTBD8, PPP1R21, MERTK, GZMA, MARCHF9, ANKRD29, PROS1, GNGT2, SLC25A42, LAMC2, RGS3, PRSS1, PITPNC1, HS6ST3,
SLC25A27, LRRC2, HSPB1, SRPX, SLCO1B7, MTHFS, TNFRSF10C, RADX, IGF2BP3, RNF112, RPS14, SMIM29, SESN3, ITGA5, MYZAP, TMEM170B, FEZ2, CD96, STX7, PKN1, RPL22L1, OASL, ZNF846, MPV17, COL27A1,
ESM1, SLC13A4, COMMD1, DYNC2H1, BMAL2, FBXL7, FBXO27, YPEL5, IVNS1ABP, H3C14, ANO3, PGAP2, LPIN1, GAB2, NDP, ZNF449, EPOR, IFITM3, ZC2HC1A, CDK17, SH2D2A, MXI1, COX7B2, RNF38, CYB5R2,
TIA1, ANKLE1, SSX8P, PHACTR1, ZNF124, DHH, EFNA3, SLC5A3, EFR3B, NUPR1, IKZF2, PLAUR, FHL1, PCDHB8, SNED1, COX5B, APPL2, PRG2, PCDHB16, PBX3, SMCO2, ITPR1, IL13RA2, SQOR, AMY2B,
ODAD2, NAP1L3, FOXS1, BMP2, MPV17L2, NMRK1, CREB5, RBBP9, ETV1, BABAM1, NR1D1, ARL14EPL, SNX21, ROBO3, RAPGEF3, CYP2J2, SLC1A1, MTERF1, NAGS, PLIN2, MIF4GD, USP30, ZCCHC18, GPSM1, GPSM3,
MAN1A1, AMY1A, SNORC, MAST3, PIK3R2, DTNA, PTGER4, DMD, RSRP1, IL1A, FGD6, HAS2, POLR1H, WFDC10B, SLC38A5, SIRT4, LCP1, SSX4, FGF1, ITGA2, FBXL20, SERPINB7, FAM131A, PECAM1, CSPG4,
SLITRK6, ZNF821, PCOLCE, H3C2, ACYP2
